Organism: Danio rerio
Source: Gene Ontology annotations
Aspect: cellular component
Evidence codes: IEA electronic annotation

Genes annotated directly (1):
- lama5 (laminin subunit alpha 5): part of, IEA

GO term: laminin-522 trimer
A laminin complex composed of alpha5, beta2 and gamma2 polypeptide chains.
Identifier: GO:1990339
Synonyms: laminin-522; laminin-522 complex
Parent terms: is a laminin trimer
